Organism: Homo sapiens
Source: Harmonizome dataset HPO Gene-Disease Associations
Set type: phenotype
Association: gene-phenotype associations by mapping disease genes to disease phenotypes
Measurement: association by data aggregation

Genes (83):
KARS1, MFN2, CRYAB, PLP1, HSPB3, ERLIN2, RTN2, NEB, PRNP, PRX, FGD4, DDHD2, LMNA, EGR2, INF2, TRIM32, TTN, HSPB1, POLG2, LYST, DES, SPART, YARS1, REEP1, LRSAM1,
HINT1, FBXO38, SMN1, KIF5A, TWNK, ZFYVE26, NEFL, SBF2, PMP22, PHYH, TCAP, DCTN1, VPS13A, KBTBD13, KIF1B, CD59, NF1, VCP, LBR, DNAJB2, AP5Z1, GARS1, TRPV4, BSCL2, RAB7A,
MTAP, SPG11, FHL1, PABPN1, WASHC5, COLQ, AR, ZFYVE27, GBA2, SPG7, DDHD1, SMCHD1, ACTA1, GDAP1, CAV1, ATL1, MPZ, DYNC1H1, KIF1A, CYP7B1, NIPA1, HSPD1, IGHMBP2, TPM2, HYCC1,
AARS1, DYSF, SPAST, POLG, SPG21, TK2, SLC12A6, SH3TC2

Gene set: limb muscle weakness
Reduced strength and weakness of the muscles of the arms and legs. (Human Phenotype Ontology, HP_0003690)
Link: http://compbio.charite.de/hpoweb/showterm?id=HP:0003690
